# TRAIL-activated apoptotic signaling pathway

Organism: Homo sapiens
Source: Harmonizome dataset GO Biological Process Annotations 2023
Set type: biological process
Association: gene-biological process associations from curated gene annotations
Measurement: association by literature curation

An extrinsic apoptotic signaling pathway initiated by the binding of the ligand TRAIL (tumor necrosis factor-related apoptosis-inducing ligand) to a death receptor on the cell surface. (Gene Ontology, GO_0036462)

Genes (7):
- CASP8 (caspase 8)
- FADD (Fas associated via death domain)
- SPI1 (Spi-1 proto-oncogene)
- TNFRSF10A (TNF receptor superfamily member 10a)
- TNFRSF10B (TNF receptor superfamily member 10b)
- TNFRSF10C (TNF receptor superfamily member 10c)
- ZDHHC3 (zDHHC palmitoyltransferase 3)

Link: http://amigo.geneontology.org/amigo/term/GO_0036462
